Organism: Saccharomyces cerevisiae S288C
Source: Gene Ontology annotations
Aspect: molecular function
Evidence codes: EXP inferred from experiment; IEA electronic annotation; IMP mutant phenotype

Genes annotated directly (7):
- AHP1 (thioredoxin peroxidase AHP1): enables, EXP PMID:10391912; EXP PMID:9888818; IEA
- DOT5 (thioredoxin peroxidase DOT5): enables, EXP PMID:10681558; EXP PMID:12730197; IEA
- GPX1 (glutathione peroxidase GPX1): enables, EXP PMID:20572871; EXP PMID:22659048; IEA
- GPX2 (glutathione peroxidase GPX2): enables, EXP PMID:16251189; IEA
- HYR1: enables, EXP PMID:12437921; EXP PMID:18767166; IEA
- TSA1 (thioredoxin peroxidase TSA1): enables, IMP PMID:15163410; EXP PMID:9888818; IEA
- TSA2 (thioredoxin peroxidase TSA2): enables, EXP PMID:15210711; IEA

GO term: thioredoxin-dependent peroxiredoxin activity
Catalysis of the reaction: [thioredoxin]-dithiol + a hydroperoxide = [thioredoxin]-disulfide + an alcohol + H2O.
Identifier: GO:0140824
Parent terms: is a peroxiredoxin activity
